GO term: carboxyvinyl-carboxyphosphonate phosphorylmutase activity
Species: Arabidopsis thaliana
Database: Gene Ontology annotations
Description: Catalysis of the reaction: 1-carboxyvinyl carboxyphosphonate = 3-(hydrohydroxyphosphoryl)pyruvate + CO2.
Identifier: GO:0008807
Parent terms: is a phosphotransferase activity, for other substituted phosphate groups
Aspect: molecular function
Evidence codes: IEA electronic annotation

Genes annotated directly (1):
- AT1G77060 (Phosphoenolpyruvate carboxylase family protein): enables, IEA
